TG(16:0/14:0/18:1(9Z))[iso6]
Homo sapiens, Harmonizome dataset HMDB Metabolites of Enzymes

Link: http://www.hmdb.ca/metabolites/HMDB10414
Set type: metabolite
Association: protein-metabolite associations by manual literature curation
Measurement: association by literature curation

Genes (26):
- APOC2 (apolipoprotein C2)
- LIPF (lipase F, gastric type)
- P4HB (prolyl 4-hydroxylase subunit beta)
- PNPLA2 (patatin like domain 2, triacylglycerol lipase)
- MOGAT1 (monoacylglycerol O-acyltransferase 1)
- LIPC (lipase C, hepatic type)
- CES1 (carboxylesterase 1)
- PNPLA3 (patatin like domain 3, 1-acylglycerol-3-phosphate O-acyltransferase)
- MGLL (monoglyceride lipase)
- PLB1 (phospholipase B1)
- PNLIP (pancreatic lipase)
- PNLIPRP2 (pancreatic lipase related protein 2 (gene/pseudogene))
- PNLIPRP1 (pancreatic lipase related protein 1)
- PLIN4 (perilipin 4)
- DGAT2 (diacylglycerol O-acyltransferase 2)
- MOGAT3 (monoacylglycerol O-acyltransferase 3)
- MTTP (microsomal triglyceride transfer protein)
- CEL (carboxyl ester lipase)
- PNPLA4 (patatin like domain 4, phospholipase and triacylglycerol lipase)
- DGAT1 (diacylglycerol O-acyltransferase 1)
- LPL (lipoprotein lipase)
- LIPG (lipase G, endothelial type)
- GPAT3 (glycerol-3-phosphate acyltransferase 3)
- PNLIPRP3 (pancreatic lipase related protein 3)
- MOGAT2 (monoacylglycerol O-acyltransferase 2)
- LIPE (lipase E, hormone sensitive type)
